Organism: Bos taurus
Source: Gene Ontology annotations
Aspect: biological process
Evidence codes: IBA biological aspect of ancestor; IEA electronic annotation

Genes annotated directly (3):
- AKT1 (AKT serine/threonine kinase 1): involved in, IEA
- INPP5K (inositol polyphosphate-5-phosphatase K): involved in, IEA
- INSR (insulin receptor): involved in, IEA

Genes annotated directly: involved in, IBA (4):
- PPP1R3A (protein phosphatase 1 regulatory subunit 3A)
- PPP1R3B (protein phosphatase 1 regulatory subunit 3B)
- PPP1R3C (protein phosphatase 1 regulatory subunit 3C)
- PPP1R3F (protein phosphatase 1 regulatory subunit 3F)

Further genes annotated to more specific terms (9):
DYRK2, GCK, GSK3B, IGF1, IRS1, IRS2, MTERF4, PPP1CA, PTH

GO term: regulation of glycogen biosynthetic process
Any process that modulates the frequency, rate or extent of the chemical reactions and pathways resulting in the formation of glycogen.
Identifier: GO:0005979
Synonyms: regulation of glycogen anabolism; regulation of glycogen biosynthesis; regulation of glycogen formation; regulation of glycogen synthesis
Parent terms: is a regulation of glucan biosynthetic process; is a regulation of glycogen metabolic process
Regulates: regulates glycogen biosynthetic process
Child terms with annotated genes: negative regulation of glycogen biosynthetic process (3); positive regulation of glycogen biosynthetic process (9)
